Organism: Homo sapiens
Source: DisGeNET, all sources
Class: Neoplastic Process

Score below 0.1, mostly text-mined (6):
BAK1, FLT3, KIT, CCNA1, AIDA, PRAM1

Disease: Childhood Acute Promyelocytic Leukemia with PML-RARA
UMLS: C0279641
